LRL_319, allen brain
Homo sapiens, Human Reference Atlas ASCT+B tables

Located in: pons
Organ: allen brain
References: Siletti, Kimberly et al. 2022. "Transcriptomic diversity of cell types across the adult human brain." bioRxiv. https://doi.org/10.1101/2022.10.12.511898; https://doi.org/10.1101/2022.10.12.511898

Gene markers (2):
- FAM114A1 (family with sequence similarity 114 member A1)
- LINC00355 (long independently transcribed non-coding RNA 355)
